Gene list: GOBP_SPERMINE_BIOSYNTHETIC_PROCESS
Species: Mus musculus
Database: MSigDB 2026.2.Mm, GO biological process
Description: spermine biosynthetic process
Exact source: GO:0006597

Members (5):
Sms Amd1 Odc1 Amd2 Srm
